Transcription factor: FBXL19 (F-box and leucine rich repeat protein 19)
Species: Homo sapiens
Database: ChEA3 tissue library, lung
Content: genes co-expressed with the factor in samples of this tissue

Co-expressed genes (300):
SCRIB, ZNF768, SCAF1, TRAF7, PCNX3, NACC1, MEX3D, RABL6, ZNF205, ZNF598, MAZ, ZNF512B, RNF40, ZNF865, REPIN1, NELFB, SPINDOC, GIPC1, CAPN15, SLC2A4RG, NR2F6, BAG6, PLCB3, RAI1, ATXN7L3,
LLGL1, U2AF2, TMEM250, ZBTB12, SOX12, TMEM184B, BCL9L, ATXN2L, DVL1, NLGN2, MGAT4B, FSCN1, EIF4G1, PRR12, TCF3, KLF16, AGRN, SLC25A10, MTA1, WIZ, KLC2, TBC1D10B, INTS1, CENPB, HNRNPL,
PIK3R2, MEN1, CTXN1, PTPA, FBRS, ESRRA, ZNF787, CARM1, ATAD3A, RPUSD1, BTBD2, MEGF8, LARP1, MICALL1, CHPF, AP3D1, HNRNPUL2-BSCL2, TOR4A, SACK1H, ANAPC2, CANT1, GCN1, CIZ1, AKT1S1, LMNB2,
GANAB, SBF1, TTLL12, PRRC2A, HSF1, TELO2, FOXK2, PPP1R14B, PRR22, CAPN1, LASP1, SAPCD2, SENP3, IRAK1, TSSK5P, AXIN1, SETD1A, ZMYND19, GPC1, RNF26, SCYL1, KHSRP, USP5, HCFC1, AP2A1,
PANX2, C8orf82, CPSF1, CTB-50L17.10, BOP1, PELP1, CNOT3, RECQL4, PPP1R16A, ACTN4, DAGLA, NAT14, HIRA, DBNDD1, FZD2, LRRC45, RAVER1, PTBP1, LSM14B, RCC1L, GNB2, CDC42BPB, CLUH, PABPC4, VARS1,
RAC3, DYNC2I2, AHCY, TTYH3, RCC2, RPS6KA4, UBFD1, UBALD1, SLC25A22, DDX54, TMEM132A, MTA2, CHERP, TRAF4, ZNF777, STRN4, HMGA1, SART1, RAB35, DLG5, EHMT2, SLC4A2, HDLBP, GJD3, NEURL4,
PRPF19, UBQLN4, UPF1, LRP5, PYCR1, NIBAN2, CEP170B, FGFRL1, TMEM201, FAM234A, FBRSL1, ENTR1, ZNF629, TPRN, ZNF282, RHBDL1, DAG1, ABHD16B, ARHGAP39, KDM5C, PTMS, ACTG1, DLST, ANKRD52, YWHAG,
SIX5, CIC, NHSL3, TAF6L, TKT, AP1S1, GMEB2, RBM10, TRIM28, SSRP1, FAAP100, SH3BP4, PIEZO1, SAMD1, PLEC, HGS, ZNF48, AGAP1, PKN1, SMPD4, ALYREF, PPP6R1, KLHL17, MAST2, CCAR2,
ANKS6, TSPAN17, NT5DC2, JUP, ZNF358, LTBP3, SMARCB1, TRIP6, GPRIN1, USP22, WNT7B, ZC3H18, HDGF, POLD1, RBM15B, SACK1G, YKT6, ARFGAP1, CORO1B, ERF, P4HB, GIT1, PES1, PPP1R26, BCAN,
SLC52A2, SLC27A4, ZNF488, ZFP41, SLC34A3, GFER, RANGAP1, SMARCD1, PKP3, FOXM1, LRRC20, KRT7, POLRMT, TRMT61A, MOGS, CHD4, CPTP, JPT2, CHMP1A, ZNF628, EEF1G, CSAG3, WDR24, MAGEF1, LAMA5,
MAGEA6, EEF1A1, CTC-281F24.5, REXO1, DYNC1H1, MYPOP, ZSWIM9, HOMER3, LMTK3, RBBP8NL, PKM, VPS37D, QSOX2, TBC1D16, SLC39A7, PERM1, ISY1-RAB43, STK25, ARHGDIA, ISOC2, STK11, TARBP2, BCAR1, UNC45A, MEIS3P1,
RNF224, SAMD4B, NOMO1, RP11-40F6.1, MROH6, RNF44, EIF4H, RP11-989E6.13, LRRC42, SH3GLB2, KRT80, KEAP1, GALNT2, CHPF2, FBXO41, GSK3A, ABTB2, LRRC59, POFUT1, PAK4, KDM1A, CBX8, EIF5A, TMEM54, FSCN2
